Organism: Homo sapiens
Source: Harmonizome dataset CTD Gene-Chemical Interactions
Set type: chemical
Association: gene-chemical associations by manual literature curation
Measurement: association by literature curation

Genes (31):
- ANGPT2 (angiopoietin 2)
- BAD (BCL2 associated agonist of cell death)
- BAX (BCL2 associated X, apoptosis regulator)
- BCL2 (BCL2 apoptosis regulator)
- BCL2L1 (BCL2 like 1)
- CASP3 (caspase 3)
- CASP8 (caspase 8)
- CASP9 (caspase 9)
- CCN2 (cellular communication network factor 2)
- CDC25C (cell division cycle 25C)
- CDH2 (cadherin 2)
- CDKN1A (cyclin dependent kinase inhibitor 1A)
- CHEK1 (checkpoint kinase 1)
- CHEK2 (checkpoint kinase 2)
- DSG1 (desmoglein 1)
- FAS (Fas cell surface death receptor)
- IL2 (interleukin 2)
- MAPK1 (mitogen-activated protein kinase 1)
- MAPK3 (mitogen-activated protein kinase 3)
- MAPK8 (mitogen-activated protein kinase 8)
- MCL1 (MCL1 apoptosis regulator, BCL2 family member)
- MMP2 (matrix metallopeptidase 2)
- MMP9 (matrix metallopeptidase 9)
- PCNA (proliferating cell nuclear antigen)
- RELA (RELA proto-oncogene, NF-kB subunit)
- SP1 (Sp1 transcription factor)
- STAT1 (signal transducer and activator of transcription 1)
- STAT3 (signal transducer and activator of transcription 3)
- THBS1 (thrombospondin 1)
- TIMP2 (TIMP metallopeptidase inhibitor 2)
- VEGFA (vascular endothelial growth factor A)

Gene set: norcantharidin
Link: http://ctdbase.org/detail.go?type=chem&acc=C069741
